microRNA: mmu-miR-1a-1-5p
Species: Mus musculus
Database: DIANA-TarBase v9

Targets supported by HITS-CLIP (3):
- Aifm1 (apoptosis-inducing factor, mitochondrion-associated 1)
- Pgp (phosphoglycolate phosphatase)
- Sgpp1 (sphingosine-1-phosphate phosphatase 1)

Targets supported by HITS-CLIP, Microarrays (1):
- Macroh2a1 (macroH2A.1 histone)

Targets supported by Microarrays (805):
1700025G04Rik, 2810408A11Rik, 4930579G24Rik, 9430015G10Rik, A930004D18Rik, Abhd13, Abi2, Acap2, Acer3, Adar, Adcy3, Adgra3, Adi1, Adpgk, Adprm, Afdn, Alg13, Alg6, Alms1, Amer1, Ammecr1l, Anapc15, Ankib1, Anln, Ap1g1,
Ap1s1, Api5, Arf3, Arf4, Arhgap11a, Arhgap32, Arhgap35, Arl6ip1, Arl6ip6, Arpc1a, Arpin, Arsj, Asf1b, Aspm, Atad2, Atad5, Atf1, Atoh8, Atp10a, Atp11c, Atp6v1a, Atp7a, Atxn1l, Aunip, Aurka,
Avl9, AW554918, B3galnt1, B3gnt5, Bag4, Bard1, Bcl2, Bcl6b, Bhlhe41, Birc5, Blm, Bltp3b, Bora, Braf, Brca1, Brca2, Brd3, Brip1, Brms1l, Btbd3, Bub1, Bub1b, C1galt1, C1ql1, C2cd3,
Cachd1, Cand1, Cap1, Capg, Capn15, Cask, Casp2, Casp7, Casp8ap2, Cav2, Cbfb, Cbx2, Cbx3, Ccdc14, Ccdc15, Ccdc18, Ccdc32, Ccdc34, Ccn4, Ccna2, Ccnb2, Ccne1, Ccne2, Ccnf, Ccni,
Ccsap, Cdc14a, Cdc20, Cdc25a, Cdc25b, Cdc25c, Cdc45, Cdc6, Cdc7, Cdca2, Cdca3, Cdca5, Cdca7, Cdca7l, Cdca8, Cdk1, Cdk2, Cdk6, Cdkl5, Cdkn2c, Cdkn3, Cdt1, Cenpa, Cenpe, Cenpf,
Cenph, Cenpi, Cenpk, Cenpl, Cenpm, Cenpn, Cenpo, Cenpq, Cenps, Cenpu, Cenpw, Cep128, Cep192, Cep55, Cep57, Cep72, Cep78, Chaf1a, Chaf1b, Chek1, Chek2, Chml, Chmp1b2, Chtf18, Cip2a,
Ckap2, Ckap2l, Cklf, Cks1b, Cks2, Clasp2, Clcn5, Cldn12, Clspn, Cmc2, Cnih2, Cnn1, Cnot6, Cnot9, Cntln, Coa5, Commd10, Coro1c, Cpap, Cpd, Cplane2, Cracd, Crebzf, Csnk1g1, Ctcf,
Ctdp1, Ctdspl, Ctdspl2, Ctxn1, Cwf19l1, Cyp39a1, D030056L22Rik, D630045J12Rik, Dbf4, Dcaf17, Dcbld1, Dck, Dcp2, Dctpp1, Ddx11, Dek, Dennd10, Dennd2a, Depdc1a, Depdc1b, Dhfr, Dhrs13, Dhrs7, Dhx15, Diaph3,
Dipk1a, Dlgap5, Dlx1, Dmrt2, Dna2, Dnaaf2, Dnajb1, Dnajc10, Dnajc13, Dnajc9, Dnmt1, Dnph1, Dock11, Donson, Dpm3, Dscc1, Dsn1, Dtl, Dtymk, Dusp9, Dut, Dzip3, E2f5, E2f7, Ebpl,
Echdc2, Ect2, Efcab11, Efna4, Elof1, Elovl6, Eme1, Eml3, Epb41l2, Epha3, Ephb4, Ercc6l, Erg28, Eri1, Eri2, Erlin1, Esco2, Espl1, Etaa1, Ets1, Evc, Exo1, Exo5, Exosc2, Exosc8,
Ezh2, Faap24, Fam111a, Fam131b, Fam168b, Fam185a, Fam216a, Fam221a, Fam91a1, Fanca, Fancb, Fancd2, Fanci, Fancm, Fbln1, Fbxo48, Fbxo5, Fen1, Fgfrl1, Fign, Fignl1, Firrm, Foxm1, Frk, Frmd8,
Fus, Fut9, Fzd3, G2e3, G6pd2, G6pdx, Gab1, Gabpb2, Galc, Gas2l3, Gbp8, Gemin6, Gen1, Get1, Gins1, Gins2, Gins3, Gja1, Gjb2, Gjc1, Gk, Gm49342, Gmfb, Gmnn, Gnl3l,
Gnptab, Gpsm2, Grk6, Gxylt1, H1f0, H1f1, H1f3, H1f5, H2ac1, H2ac15, H2ac4, H2ac8, H2az2, H2bc1, H2bc22, H2bc3, H3c7, Hacd3, Haspin, Hat1, Haus1, Haus4, Haus6, Haus8, Hddc3,
Hells, Herc6, Hhat, Hltf, Hmgb2, Hmgb3, Hmgn5, Hmmr, Hnrnpd, Hnrnpr, Hpf1, Hrob, Hspa13, Hunk, Hyls1, Id2, Id3, Ifit1, Ift80, Igsf9, Ilf2, Impa2, Incenp, Inip, Inpp5f,
Iqgap3, Itpripl1, Itpripl2, Jade3, Jcad, Jpt2, Kat14, Kat6a, Kbtbd6, Kcnip3, Kcnmb1, Kctd15, Kdm2b, Khdrbs3, Kif11, Kif15, Kif18a, Kif18b, Kif20a, Kif20b, Kif22, Kif23, Kif24, Kif2a, Kif2c,
Kif4, Klhl11, Klhl23, Klhl42, Knl1, Knop1, Knstrn, Kntc1, Lancl2, Larp7, Lasp1, Lfng, Lhx2, Lig1, Limd2, Lin9, Lmnb1, Lmo4, Lpar4, Lpcat1, Lrp11, Lrr1, Lrrc40, Lrrc42, Lrrc8c,
Lsm2, Lsm3, Lsm6, Lsm8, Lypd6, Macir, Macroh2a2, Man2a1, Map3k1, Map4k2, Mapk1, Mapk11, Mapk3, Marcksl1, Mastl, Max, Mbd4, Mboat1, Mcam, Mcm10, Mcm2, Mcm3, Mcm4, Mcm5, Mcm6,
Mcm7, Mdc1, Melk, Met, Mettl8, Mex3c, Miip, Mis12, Mis18a, Mis18bp1, Mki67, Mmd, Mms22l, Mns1, Mob1a, Mpdu1, Mre11a, Msantd2, Msh2, Msh6, Mtbp, Mtcl3, Mtfr2, Mtmr12, Mtmr2,
Mtmr4, Mtx1, Mxd3, Myb, Mybl1, Mybl2, Myef2, Myh10, Myo1b, Naa40, Nampt, Nanos1, Nasp, Ncapd2, Ncapd3, Ncapg, Ncapg2, Ncaph, Nck2, Ndc1, Ndc80, Ndn, Ndrg3, Nectin3, Nedd1,
Nefm, Neil3, Nek2, Neto2, Nfatc2ip, Nfatc3, Nfib, Nherf1, Nmral1, Nono, Nopchap1, Notch3, Npat, Nras, Nrm, Nrp1, Nsd2, Nsl1, Nsmce4a, Nudt1, Nudt5, Nuf2, Nup43, Nup50, Nup85,
Nusap1, Nxt1, Nxt2, Oard1, Obi1, Oip5, Orc1, Orc6, Ormdl1, Oxct1, Pagr1a, Palb2, Pank3, Pard6g, Parpbp, Pask, Pbk, Pbx3, Pcbp3, Pcdh18, Pcdhb14, Pclaf, Pcna, Pde7a, Pdik1l,
Pdxk, Pfas, Pgam5, Pgm2l1, Phf19, Phf6, Phip, Phlpp2, Pif1, Pigm, Pimreg, Pitpnb, Pkd2, Pkmyt1, Pla2g15, Pla2g4a, Plk1, Plk4, Pml, Poc1a, Pofut3, Pogk, Poglut2, Pola1, Pola2,
Pold1, Pold2, Pold3, Pole, Pole2, Polh, Polq, Polr2m, Ppat, Ppih, Ppp1r21, Ppp4r3b, Pradc1, Prc1, Prim1, Prim2, Prkacb, Prkag2, Pros1, Proser3, Prps2, Prr14l, Prtg, Psmc3ip, Ptbp1,
Ptpn4, Ptprj, Pts, Pttg1, Pxylp1, R3hdml, Rab23, Rab2b, Racgap1, Rad51, Rad51ap1, Rad51c, Rad54b, Rad54l, Rangap1, Rasl11b, Rbbp8, Rbl1, Rbm43, Rbm7, Rbmx, Recql4, Reep4, Rfc1, Rfc2,
Rfc3, Rfc4, Rfwd3, Rgs19, Rhobtb3, Rif1, Rimoc1, Rmi1, Rnaseh2b, Rnf138, Rnf141, Rnf157, Rnf26, Rnf38, Rpa1, Rpa2, Rrm1, Rtel1, Rtkn2, Rtn4rl1, Rttn, Rufy2, Sack1d, Sass6, Saxo6,
Sbno1, Sclt1, Sdcbp, Sephs1, Septin6, Serp1, Serpinf1, Sesn3, Sf3b5, Sgo1, Sgo2a, Shcbp1, Siah1b, Sinhcaf, Sipa1, Sirpa, Ska1, Ska2, Ska3, Skida1, Skp2, Slbp, Slc10a7, Slc18b1, Slc25a1,
Slc25a10, Slc25a30, Slc29a3, Slc35b4, Slc37a3, Slc39a10, Slc43a3, Slc44a1, Slc5a3, Slc71a2, Slfn9, Smarcd2, Smc2, Smc4, Smurf2, Snai2, Snx25, Sox12, Spag5, Spc24, Spc25, Spdl1, Spidr, Spin4, Spryd3,
Spsb4, Srbd1, Srd5a1, Sri, Srsf3, Srsf9, Ssbp4, Stag2, Stil, Sting1, Stmn1, Strip2, Stx6, Sumo3, Suv39h1, Suv39h2, Suz12, Swsap1, Syce2, Syde1, Syne2, Tacc3, Tbc1d2b, Tbc1d31, Tbp,
Tcf19, Tcp11l1, Tdp1, Tdp2, Tead2, Tedc1, Tedc2, Terf1, Tfap4, Tfdp2, Ticrr, Timeless, Timp3, Tinf2, Tipin, Tjp2, Tk1, Tkt, Tmed5, Tmem18, Tmem243, Tmpo, Tmsb4x, Tmx1, Top2a,
Topbp1, Tpgs2, Tpm4, Tpst1, Tpx2, Trim27, Trim37, Trim44, Trim59, Trip13, Troap, Trp53i11, Trps1, Tspan2, Tsr2, Ttc39c, Ttk, Ttyh3, Tube1, Tubgcp4, Twsg1, Tyms, Tyro3, Ube2e3, Ube2l6,
Ube2t, Ubr7, Uhmk1, Uhrf1, Umps, Unc119b, Unk, Upf3a, Usp1, Ust, Vangl2, Vav3, Vipas39, Vrk1, Vrk2, Wdhd1, Wdr76, Wdr90, Wee1, Wnk3, Wrn, Xiap, Xpo6, Xrcc2, Yeats4,
Yes1, Ywhaq, Ywhaz, Zbtb42, Zbtb45, Zc3h7b, Zc3hav1l, Zdhhc2, Zfp101, Zfp148, Zfp26, Zfp266, Zfp280b, Zfp280c, Zfp367, Zfp41, Zfp426, Zfp521, Zfp560, Zfp647, Zfp729b, Zfp748, Zfp763, Zfp81, Zfp850,
Zfp961, Zgrf1, Zic1, Zik1, Zranb3
